T cell, Bone marrow, Leukemia
Homo sapiens, CellMarker 2.0

Cell Ontology: CL:0000084
Papers: Correlation of morphologic and cytochemical diagnosis with flowcytometric analysis in acute leukemia. Journal of cancer research and therapeutics 2013 (PMID 23575078) | Single-cell multiomic analysis identifies regulatory programs in mixed-phenotype acute leukemia. Nature biotechnology 2019 (PMID 31792411)
Tissue: Bone marrow
Condition: Leukemia

Marker genes (2):
- CD3: experiment (PMID 23575078)
- CD3D (CD3 delta subunit of T-cell receptor complex): experiment (PMID 31792411)
